Gene set: Urothelial Cells
Species: Homo sapiens
Database: Enrichr library PanglaoDB Augmented 2021
Set type: marker genes of a cell type
Resource: https://panglaodb.se/

Genes (106):
ABHD11, ADAM8, ALDH3B2, ALOX15, ANO9, ANXA11, AP1G2, AQP3, ARHGAP27, ARRDC1, BCL3, BICDL2, BNIPL, CAPN1, CARD14, CDC42BPG, CLIC3, CRB3, DENND1C, DENND2D, DTX2, ELMO3, EPHA1, EPS8L1, EVPL,
FBXL8, FRMD8, GDPD3, IL4R, IRF3, IVL, KRT13, KRT23, KRT4, LLGL2, LRP10, LYPD3, MPZL3, MROH6, NADSYN1, NAT1, NBEAL2, NECTIN4, NHERF1, OR7E91P, P2RY2, PIEZO1, PLEKHN1, POLD4, PRICKLE3,
PRKCD, PRKD2, PROM2, PRRG4, PRSS22, PSCA, PSD4, PTK6, RABEP2, RASSF7, RBBP8NL, RHBDF2, RNF223, RPS6KB2, S100P, SCAMP2, SCNN1A, SH2D3A, SIRT7, SLC14A1, SLC67A1, SPINT1, SSH3, ST14, STXBP2,
SULT2B1, SYNGR2, SYTL1, TACSTD2, TCIRG1, TGM1, TJP3, TMC4, TMCO4, TMEM184A, TMEM238, TMEM265, TMEM79, TMPRSS13, TNK1, TRADD, TRIM25, TRPV1, UMODL1, UNC93B1, UPK1A, UPK1B, UPK2, UPK3A, UPK3B,
VAMP8, VGLL1, ZBTB42, ZBTB7B, ZC3H12A, ZG16B
